T60-Adrenal Male 8W
Rattus norvegicus, Enrichr library MoTrPAC 2023

Set type: genes responding to endurance training in rat tissues
Resource: https://motrpac-data.org/

Up-regulated or higher (20):
- AABR07051611.1
- AABR07060872.1
- Acot9 (acyl-CoA thioesterase 9)
- Anxa2 (annexin A2)
- Cd14 (CD14 molecule)
- Cd19 (CD19 molecule)
- Cd79b (CD79b molecule)
- Chi3l1 (chitinase 3 like 1)
- Cr2 (complement C3d receptor 2)
- Cxcl13 (C-X-C motif chemokine ligand 13)
- Fam98c (family with sequence similarity 98, member C)
- Igh-6 (immunoglobulin heavy chain 6)
- Il21r (interleukin 21 receptor)
- Lyve1 (lymphatic vessel endothelial hyaluronan receptor 1)
- Oas1i (2 ' -5 ' oligoadenylate synthetase 1I)
- Pou2af1 (POU class 2 homeobox associating factor 1)
- Sell (selectin L)
- Siglecg (sialic acid binding Ig-like lectin G)
- Slamf6 (SLAM family member 6)
- Ucp1 (uncoupling protein 1)

Down-regulated or lower (19):
AABR07007068.1, AABR07020999.1, Aloxe3, Ash2l, Cald1, Ctps1, Cyp2t1, Dennd5a, Fam124b, Gtf2f1, Hsp90aa1, Ilf3, Maob, Myom2, Nlrp6, Psmc4, Spag4, Tmem150a, Zfp84
